microRNA set: AADN04002674.1
Species: Gallus gallus
Database: miEAA, miRBase Chromosomes mature

microRNAs (2):
gga-miR-7478-3p, gga-miR-7478-5p
